Transcription factor: ZKSCAN2 (zinc finger with KRAB and SCAN domains 2)
Species: Homo sapiens
Database: ChEA3 tissue library, fibroblast
Content: genes co-expressed with the factor in samples of this tissue

Co-expressed genes (300):
CNOT1, EP300, CDK12, PRRC2C, LRBA, HUWE1, NSD1, ALMS1, NUP205, TJP1, RBM12, RFX7, KDM1A, NUP153, MED13, ZNF134, CHD8, ANAPC1, DDX17, ZNF462, AFDN, SPRY4, ACACA, SETD5, JMJD1C,
CHD7, UBR5, FNBP1L, TCF20, CELF1, TICRR, PRKDC, CHML, NUFIP2, PANK3, STK35, ADNP2, SMARCC1, KDM6A, MIER3, LEMD1, USP9X, GTF2I, ANKRD17, BRAF, POU2F1, MTOR, FEM1B, INPP5F, DDX18,
USP54, ATF7IP, ZNF532, NLK, CLASP1, SMG1, STRBP, CBL, PHF3, ZBTB39, BPTF, SCAF4, G3BP2, ANKRD50, ZNF609, KDM5B, AFF4, RANBP2, HEATR1, DGKK, PHLPP1, GGA2, SCAF8, PIK3C2A, EIF4EBP2,
CCND2, RP3-343K2.4, NR6A1, B4GALT6, HNRNPU, ICE1, PUM2, AGO2, CBX5, WDFY3, TET1, ESRP1, NUP50, TRIM24, MAP3K4, HTT, ARL5B, MED14, USP24, TOP2B, TAOK1, SF3B3, TAS2R3, AK4, LIN28B,
SMG1P1, AIF1, AHCTF1, KMT2A, GRK3, LRP6, CRKL, RALGAPB, TLK2, MTRNR2L1, UBR4, XPO4, TASOR2, ADAM22, DUSP16, ZMYM4, XPO7, LIG3, KDM3A, MEX3C, FAM169A, MYSM1, HLA-DPA3, BTAF1, PTBP3,
NUCLEOLIN, H1-6, BRWD3, ZMYM2, SMARCA5, WAPL, CERS6, CHD6, MPDZ, JADE3, DICER1, IGF2BP1, MTMR12, RP11-520B13.8, LIMD1, HOMER1, NEU3, PRPF8, PROM1, NKAIN1, RASL11B, MBTD1, IGF2BP3, MACF1, MAPK6,
HLA-DPB2, WNK3, ZNF254, HERC2, HSD17B4, PPM1H, LRP8, KLHL11, RBM27, NR2C2, RNF169, ABI2, PUM1, ARFGEF1, LRPPRC, XPO5, KDM3B, ARHGAP32, POLR3A, TNKS2, DIDO1, MTRNR2L8, RP11-420K14.3, SART3, ARID1A,
RP5-1155K23.4, PARD3, BCL9, CKAP5, TTC9, NDUFS5P1, RPRD1A, WNK1, OTUD4, INPP4A, OR13K1P, PLCH1, MEX3A, POGZ, RP11-78F17.3, ZNF484, RLIM, SMCR8, FBXO30, TPR, NCKAP1, GATAD2B, MDN1, CTNND1, QSER1,
AMBRA1, PRR14L, BEX2, ADAR, TNIK, KLHL4, RP11-506H20.2, TAF4B, PROKR1, DHX15, CAPRIN1, ZKSCAN8, ADD2, KIF1B, CDS1, KRT8P33, CASK, TNKS, BNIP3P22, CKMT1A, HIC2, FAM241B, FOXJ3, PHB1P2, HIVEP1,
MYO3A, MRTFB, HMGB1P23, SEPTIN3, PDE7A, TET3, CUX2, HTR7, KRT8P39, ADGRL2, KLHL15, VWDE, ACVR2B, ZNF510, DDX6, RCC2, RP3-425C14.7, TP53BP2, PLEKHA8, TRIM71, DCP2, GPBP1L1, FXR1, YES1, REPS1,
USP44, STRN, GABRP, AMER1, ERVFRD-1, USP7, RP11-647O20.1, RBM12B, RMND5A, ARHGAP19, PPM1E, RP5-916O11.3, GTF3C4, RLF, UBN2, CECR2, PPP2R1B, NUP155, TRIM33, RP11-751L19.1, TRIP12, AC021106.1, NASP, DHX9, UTRN,
ANP32A, SP4, GABRB3, AC109631.1, POLR1A, TREM1, ASXL2, B3GALT5, RP11-138C24.2, RBM26, JPH1, DYRK1A, ZNF460, PAICS, EPB41L4B, NF1, RBM33, CCDC6, RALGAPA1, JARID2, ZDBF2, VPS13A, PIK3R4, URB1, AFF1
